Organism: Homo sapiens
Source: miEAA, NPInter mature

microRNAs (34):
- hsa-miR-1258
- hsa-miR-1279
- hsa-miR-1323
- hsa-miR-140-3p
- hsa-miR-154-3p
- hsa-miR-183-3p
- hsa-miR-19a-3p
- hsa-miR-19b-1-5p
- hsa-miR-205-3p
- hsa-miR-2113
- hsa-miR-223-3p
- hsa-miR-3174
- hsa-miR-330-3p
- hsa-miR-34b-3p
- hsa-miR-424-3p
- hsa-miR-425-3p
- hsa-miR-4280
- hsa-miR-485-3p
- hsa-miR-487a-3p
- hsa-miR-497-3p
- hsa-miR-499a-3p
- hsa-miR-513c-5p
- hsa-miR-514b-3p
- hsa-miR-543
- hsa-miR-548d-3p
- hsa-miR-548m
- hsa-miR-548p
- hsa-miR-580-3p
- hsa-miR-582-3p
- hsa-miR-590-3p
- hsa-miR-599
- hsa-miR-7-1-3p
- hsa-miR-7-2-3p
- hsa-miR-942-5p

microRNA set: GFPT1
